Organism: Mus musculus
Source: miEAA, miRTarBase mature

microRNAs (9):
mmu-miR-200b-3p, mmu-miR-200c-3p, mmu-miR-369-3p, mmu-miR-374b-5p, mmu-miR-429-3p, mmu-miR-466d-5p, mmu-miR-466i-5p, mmu-miR-466k, mmu-miR-466l-5p

microRNA set: Cradd
